NAIP (Homo sapiens): relations recorded in curated interaction databases

NAIP interacts with CASP9 (BioGRID/HPRD) [PMID 15280366]; COMMD1 (BioGRID) [PMID 14685266]; DIABLO (BioGRID) [PMID 15280366]; HECW2 (BioGRID) [PMID 24163370]; HNRNPL (BioGRID) [PMID 28611215]; HPCA (BioGRID/HPRD) [PMID 10899114]; MAP3K7 (BioGRID/HPRD) [PMID 11865055]; MYC (IntAct) [PMID 21150319]; NLRC4 (BIND/BioGRID) [PMID 15107016]; TAB1 (BioGRID) [PMID 11865055]; XAF1 (BioGRID) [PMID 17613533].
NAIP is in a complex with CASP1 (IntAct) [PMID 14681455, 19237518, 20303873, 25879286, 26121197, 29196474 and 2 more]; NLRC4 (IntAct) [PMID 14681455, 19237518, 20303873, 25879286, 26121197, 29196474 and 2 more]; PYCARD (IntAct) [PMID 14681455, 19237518, 20303873, 25879286, 26121197, 29196474 and 2 more].